Organism: Homo sapiens
Source: Harmonizome dataset GO Biological Process Annotations 2025
Set type: biological process
Association: gene-biological process associations from curated gene annotations
Measurement: association by literature curation

Genes (23):
- LIG4 (DNA ligase 4)
- SIAH1 (siah E3 ubiquitin protein ligase 1)
- LMTK1 (lemur tail kinase 1)
- SCN2A (sodium voltage-gated channel alpha subunit 2)
- GAPDH (glyceraldehyde-3-phosphate dehydrogenase)
- ERBB3 (erb-b2 receptor tyrosine kinase 3)
- BNIP3 (BCL2 interacting protein 3)
- NGFR (nerve growth factor receptor)
- FAM162A (family with sequence similarity 162 member A)
- DAXX (death domain associated protein)
- MAP3K5 (mitogen-activated protein kinase kinase kinase 5)
- DHDDS (dehydrodolichyl diphosphate synthase subunit)
- CDK5 (cyclin dependent kinase 5)
- TRPC5 (transient receptor potential cation channel subfamily C member 5)
- NAE1 (NEDD8 activating enzyme E1 subunit 1)
- FASN (fatty acid synthase)
- DIABLO (diablo IAP-binding mitochondrial protein)
- NGF (nerve growth factor)
- BCL2 (BCL2 apoptosis regulator)
- NLRP1 (NLR family pyrin domain containing 1)
- TNFRSF21 (TNF receptor superfamily member 21)
- ATN1 (atrophin 1)
- BID (BH3 interacting domain death agonist)

Gene list: neuron apoptotic process
Any apoptotic process in a neuron, the basic cellular unit of nervous tissue. Each neuron consists of a body, an axon, and dendrites. Their purpose is to receive, conduct, and transmit impulses in the nervous system. (Gene Ontology, GO_0051402)
Link: http://amigo.geneontology.org/amigo/term/GO:0051402
